Relations of Homo sapiens STAU2 in curated interaction databases, through Pathway Commons

STAU2 interacts with ABT1 (BioGRID) [PMID 33961781]; ACTB (BioGRID) [PMID 34079125]; ADAR (BioGRID) [PMID 24778252]; ADARB1 (BioGRID) [PMID 33961781]; APOBEC3D (BioGRID) [PMID 33961781]; ATF1 (BioGRID) [PMID 35271311]; ATG16L1 (BioGRID) [PMID 37689310]; ATXN2 (BioGRID) [PMID 29395067]; BAP1 (BioGRID) [PMID 35446349]; BMI1 (IntAct/BioGRID) [PMID 24457600, 34316702]; C9orf78 (BioGRID) [PMID 35241646]; CBX6 (BioGRID) [PMID 33961781]; CCDC140 (BioGRID) [PMID 33961781]; CCDC8 (BioGRID) [PMID 31343991]; CDX1 (IntAct/BioGRID) [PMID 28514442]; CELF1 (BioGRID) [PMID 29395067]; CEP126 (IntAct/BioGRID/HPRD) [PMID 16169070]; CEP135 (IntAct) [PMID 35709258]; CEP63 (IntAct) [PMID 35709258]; CFTR (IntAct) [PMID 36012204]; CGAS (BioGRID) [PMID 30471916]; CIAO1 (BioGRID) [PMID 37689310]; COPS5 (IntAct/BioGRID) [PMID 21145461]; CPEB1 (IntAct/BioGRID) [PMID 35140242]; DAZL (BioGRID) [PMID 29395067].
STAU2 interacts with DCAF4 (BioGRID) [PMID 37689310]; DDOST (BioGRID) [PMID 35271311]; DDRGK1 (BioGRID) [PMID 32807901]; DDX21 (BioGRID) [PMID 33961781, 35271311]; DGCR8 (IntAct/BioGRID) [PMID 28514442, 33961781]; DHX58 (IntAct/BioGRID) [PMID 21903422]; DHX9 (BioGRID) [PMID 35271311]; DICER1 (BioGRID) [PMID 24778252]; DNAJC2 (BioGRID) [PMID 33957083]; DRG1 (BioGRID) [PMID 35271311]; E4F1 (IntAct/BioGRID) [PMID 28514442]; EIF2AK2 (IntAct/BioGRID) [PMID 21903422, 24778252, 32707033]; ELAVL1 (BioGRID) [PMID 19322201]; ELAVL2 (IntAct/BioGRID) [PMID 28514442, 33961781]; ESR1 (IntAct/BioGRID) [PMID 31527615]; ESR2 (BioGRID) [PMID 29509190]; EXD2 (BioGRID) [PMID 32877691]; EZR (BioGRID) [PMID 34079125]; FAM120A (BioGRID) [PMID 33961781]; FAM120C (BioGRID) [PMID 29395067]; FAM20C (BioGRID) [PMID 32149426]; FBL (BioGRID) [PMID 34079125]; FGF13 (BioGRID) [PMID 33961781]; FGFBP1 (BioGRID) [PMID 33961781]; FTL (BioGRID) [PMID 33961781].
STAU2 interacts with FUS (BioGRID) [PMID 35271311]; FZR1 (BioGRID) [PMID 33306668]; G3BP1 (BioGRID) [PMID 26777405]; GNL3 (BioGRID) [PMID 33961781]; GPATCH4 (IntAct/BioGRID) [PMID 28514442]; GRSF1 (BioGRID) [PMID 29395067, 32877691]; GSK3A (BioGRID) [PMID 36779422]; GSK3B (BioGRID) [PMID 36779422]; GSPT2 (BioGRID) [PMID 33961781]; H1-1 (IntAct/BioGRID) [PMID 26186194, 28514442, 33961781]; H1-4 (IntAct/BioGRID) [PMID 28514442, 33961781]; H2AC11 (BioGRID) [PMID 33961781]; H2AC13 (BioGRID) [PMID 33961781]; H2AC15 (BioGRID) [PMID 33961781]; H2AC16 (BioGRID) [PMID 33961781]; H2AC17 (BioGRID) [PMID 33961781]; HDLBP (BioGRID) [PMID 36244648]; HNF4A (BIND) [PMID 14988562]; HNRNPC (BioGRID) [PMID 33961781]; HNRNPCL1 (BioGRID) [PMID 33961781]; HNRNPU (IntAct/BioGRID) [PMID 26496610]; HNRNPUL2 (BioGRID) [PMID 33961781]; HSPA1A (BioGRID) [PMID 32687490]; HSPA1B (BioGRID) [PMID 32687490]; HSPA7 (BioGRID) [PMID 32687490].
STAU2 interacts with HSPA8 (BioGRID) [PMID 32687490]; IGF2BP1 (IntAct/BioGRID) [PMID 19029303, 29395067, 35271311]; IGF2BP2 (BioGRID) [PMID 29395067]; ILF2 (IntAct/BioGRID) [PMID 26186194, 28514442, 33961781]; ILF3 (BioGRID) [PMID 29395067, 33961781, 35271311]; KIF23 (BioGRID) [PMID 31586073]; KRR1 (BioGRID) [PMID 33961781]; LARP4B (BioGRID) [PMID 33961781]; LARP7 (BioGRID) [PMID 29845934]; LIN28A (IntAct/BioGRID) [PMID 33961781, 34816099]; LIN28B (BioGRID) [PMID 33961781]; LINC00624 (BioGRID) [PMID 36252997]; LRRC59 (BioGRID) [PMID 34079125]; LSM14A (BioGRID) [PMID 29395067]; LYAR (BioGRID) [PMID 33961781]; MAGEB2 (BioGRID) [PMID 33961781]; MAP1B (BioGRID) [PMID 35777956]; MATR3 (IntAct/BioGRID) [PMID 26496610]; MKI67 (IntAct/BioGRID) [PMID 26949251]; MKRN1 (BioGRID) [PMID 31640799]; MKRN2 (BioGRID) [PMID 29395067]; MNDA (IntAct/BioGRID) [PMID 25665578]; MOV10 (BioGRID) [PMID 22658674, 29395067]; MYBBP1A (BioGRID) [PMID 33961781]; MYC (BioGRID) [PMID 35013218].
STAU2 interacts with MYCN (BioGRID) [PMID 35013218]; NAA40 (BioGRID) [PMID 33916271]; NBEAL2 (IntAct) [PMID 29187380]; NEIL1 (BioGRID) [PMID 33961781]; NHLRC2 (BioGRID) [PMID 31594818]; NIFK (IntAct/BioGRID) [PMID 26186194, 28514442]; NOP53 (IntAct/BioGRID) [PMID 28514442, 33961781]; NPM1 (BioGRID) [PMID 33961781]; NR2C2 (BioGRID) [PMID 30463901]; NR4A1 (BioGRID) [PMID 33087562]; NUP42 (BioGRID) [PMID 33961781]; NXF1 (BioGRID) [PMID 22658674]; NXF2 (IntAct/BioGRID) [PMID 28514442]; NXF2B (IntAct/BioGRID) [PMID 28514442]; OASL (IntAct/BioGRID) [PMID 30833792, 33961781]; OBSL1 (BioGRID) [PMID 31343991]; OGT (BioGRID) [PMID 32994395]; OST4 (BioGRID) [PMID 35271311]; PABPC1 (BioGRID) [PMID 29395067]; PABPC5 (BioGRID) [PMID 33961781]; PAIP1 (IntAct/BioGRID) [PMID 26186194, 28514442, 33961781]; PML (BioGRID) [PMID 34795231]; PNMA8A (BioGRID) [PMID 33961781]; PPAN (IntAct/BioGRID) [PMID 28514442, 33961781]; PRKN (BioGRID) [PMID 35509820].
STAU2 interacts with PRKRA (BioGRID) [PMID 24778252, 33961781]; PRR11 (IntAct/BioGRID) [PMID 26186194, 28514442]; PRR3 (BioGRID) [PMID 33961781]; PTBP3 (BioGRID) [PMID 33961781]; PUM1 (BioGRID) [PMID 29395067]; PURG (BioGRID) [PMID 33961781]; RACK1 (BioGRID) [PMID 35271311]; RAF1 (BioGRID) [PMID 36244648]; RARA (BioGRID) [PMID 33961781]; RBM14 (BioGRID) [PMID 35271311]; RBM39 (BioGRID) [PMID 28302793]; RBM47 (BioGRID) [PMID 33961781]; RBM4B (BioGRID) [PMID 26186194, 33961781]; RBM8A (BioGRID) [PMID 35271311]; RBMS1 (BioGRID) [PMID 29395067]; RBMS2 (BioGRID) [PMID 33961781]; RC3H2 (BioGRID) [PMID 30209976]; REXO4 (BioGRID) [PMID 33961781]; RIGI (BioGRID) [PMID 32513696]; RIOK1 (BioGRID) [PMID 21081503]; RNF113A (BioGRID) [PMID 35819319]; RNF151 (BioGRID) [PMID 33961781]; RPF1 (IntAct/BioGRID) [PMID 28514442]; RPL10 (BioGRID) [PMID 33961781]; RPL10A (BioGRID) [PMID 33961781].
STAU2 interacts with RPL13 (BioGRID) [PMID 33961781]; RPL13A (BioGRID) [PMID 33961781]; RPL14 (IntAct/BioGRID) [PMID 26186194, 28514442, 33961781]; RPL17 (BioGRID) [PMID 33961781]; RPL19 (BioGRID) [PMID 33961781]; RPL23A (BioGRID) [PMID 33961781]; RPL23AP32 (BioGRID) [PMID 33961781]; RPL26 (BioGRID) [PMID 33961781]; RPL28 (BioGRID) [PMID 33961781]; RPL3 (BioGRID) [PMID 33961781]; RPL31 (BioGRID) [PMID 33961781]; RPL35 (BioGRID) [PMID 33961781]; RPL36 (BioGRID) [PMID 33961781]; RPL37A (IntAct/BioGRID) [PMID 28514442]; RPL6 (BioGRID) [PMID 26186194]; RPL7A (BioGRID) [PMID 33961781]; RPL8 (BioGRID) [PMID 26186194]; RPLP0 (BioGRID) [PMID 33961781]; RPN1 (BioGRID) [PMID 35271311]; RPN2 (BioGRID) [PMID 35271311]; RPS10 (BioGRID) [PMID 33961781]; RPS16 (BioGRID) [PMID 35271311]; RPS19 (BioGRID) [PMID 33961781]; RPS2 (IntAct/BioGRID) [PMID 26186194, 28514442, 33961781]; RPS3 (BioGRID) [PMID 33961781].
STAU2 interacts with RPS3A (BioGRID) [PMID 33961781]; RPS6 (BioGRID) [PMID 33961781]; RPS8 (BioGRID) [PMID 33961781]; RPSA (BioGRID) [PMID 33961781]; RPSA2 (BioGRID) [PMID 33961781]; RSL1D1 (BioGRID) [PMID 33961781]; RYBP (IntAct) [PMID 34316702]; SCRIB (IntAct) [PMID 23853584]; SHMT2 (BioGRID) [PMID 22658674]; SOX2 (BioGRID) [PMID 34732716]; SRP14 (BioGRID) [PMID 33961781]; SRP19 (BioGRID) [PMID 35271311]; SRP68 (BioGRID) [PMID 35271311]; SRP72 (BioGRID) [PMID 35271311]; SRPK3 (BioGRID) [PMID 33961781]; SRSF1 (BioGRID) [PMID 33961781]; SRSF3 (BioGRID) [PMID 33961781]; SRSF5 (BioGRID) [PMID 33961781]; SRSF6 (BioGRID) [PMID 33961781]; SRSF7 (BioGRID) [PMID 33961781]; STAU1 (IntAct/BioGRID) [PMID 28514442, 29395067, 33961781, 36232890]; STRBP (IntAct/BioGRID) [PMID 28514442, 33961781]; STT3B (BioGRID) [PMID 35271311]; SURF6 (BioGRID) [PMID 33961781]; SYNCRIP (BioGRID) [PMID 29395067].
STAU2 interacts with TDRD3 (BioGRID) [PMID 29395067]; TIPARP (BioGRID) [PMID 35439318]; TNFRSF1B (BioGRID) [PMID 33961781]; TRAF2 (IntAct/BioGRID) [PMID 30561431]; TRIM11 (BioGRID) [PMID 34767673]; TRIM25 (IntAct) [PMID 23853584, 28169297]; TRIM28 (BioGRID) [PMID 29955894]; TRIM67 (BioGRID) [PMID 36215168]; UPF1 (BioGRID) [PMID 24778252, 35271311]; WDR46 (BioGRID) [PMID 28514442, 33961781]; WWP2 (BioGRID) [PMID 31048545]; YBX1 (IntAct) [PMID 25497084]; YBX2 (BioGRID) [PMID 33961781]; ZBTB10 (BioGRID) [PMID 30629181]; ZBTB2 (BioGRID) [PMID 33301849]; ZC3H10 (BioGRID) [PMID 33961781]; ZC3H3 (BioGRID) [PMID 33961781]; ZC3HAV1 (IntAct/BioGRID) [PMID 28514442, 33961781]; ZCRB1 (IntAct/BioGRID) [PMID 28514442, 33961781]; ZFP36 (BioGRID) [PMID 29395067]; ZNF169 (IntAct/BioGRID) [PMID 28514442]; ZNF2 (IntAct/BioGRID) [PMID 28514442]; ZNF324B (IntAct/BioGRID) [PMID 28514442, 33961781]; ZNF346 (BioGRID) [PMID 24778252, 33961781]; ZNF467 (BioGRID) [PMID 33961781].
STAU2 interacts with ZNF668 (BioGRID) [PMID 33961781]; ZRANB1 (BioGRID) [PMID 35944360].